Organism: Homo sapiens
Source: ChEA3, GTEx co-expression library
Content: the 300 genes whose expression follows the factor's most closely across GTEx samples

Co-expressed genes (300):
MED26, BRAP, ZNHIT2, ATRIP, WDR53, SFMBT1, NDUFV2-AS1, STK11, BAG6, SHARPIN, VCF1, CATSPER3, DCAF1, OSER1, CIMAP1D, MRGBP, SPATA24, VARS1, ZNF574, PSMF1, FBXW5, GPS2, NUP98, DRG1, ATP1A4,
TUBG1, PPM1G, NAA80, KATNA1, C1orf56, ATG9A, LYAR, CUL3, VRK3, JARID2-AS1, INCA1, NOC4L, FBRS, MISFA, ISG20L2, ZBTB20, ZNF646, FAM209B, CCDC197, TSSC4, UBE2J2, SAC3D1, FAM220A, DCUN1D1, RUVBL2,
IPO4, ACTL10, ABHD1, HSPA1L, BOLL, SAP130, DDX20, FAM209A, USP42, FAM229A, ANKMY1, ALKBH7, DNAJC4, TBL3, ZNRF4, PIPSL, ZNF683, SPATC1, TSKS, TMEM270, PCAT6, IRGC, TEX38, RNF151, CCDC63,
NKAPL, C16orf95, FBXO24, NSUN4, ACTRT2, C12orf42, ACTL9, PRR30, C16orf82, TMEM239, CMTM2, CATSPER4, FNDC11, C20orf141, YBEY, TBC1D21, COIL, H1-7, PROCA1, GGN, PAOX, ACTL7A, UBL4B, GAPDHS, CIMIP2A,
CCDC185, ZFAND4, PHKG2, IQCF1, FAM186B, TBATA, SLC39A3, IQCF3, GARIN5B, AURKC, ARRDC5, NUP214, ACR, SPEM1, CATSPER1, ACTL7B, DRICH1, YBX2, C16orf90, CCDC87, MROH5, CIMIP4, MEIOC, CFAP97D1, DNAJB8,
GTSF1L, LRWD1, ACRBP, RNF32, SPATA31G1, CLPB, IL13, NELFE, RPP38, SPMAP2, SPATA46, ODF2, CFAP184, MORN3, ROPN1L, C8orf74, STPG3, ODF1, LEF1-AS1, BPIFA3, CCDC70, SURF2, TLK2, TULP2, SAYSD1,
PCSK4, FTMT, DDI1, SPEM2, YBX1, TMEM210, PPP1R2B, CCDC27, GK3, KLHL10, GARIN1B, SPACA3, GSG1, TCP11, FBXO25, SPATA3, WDR62, CCDC116, TNP1, FOXN4, SPACA4, LINC02901, PLAAT1, CALR3, LYZL1,
UBBP4, COX8C, SPATA12, CCDC157, TEX35, TSPAN16, ACTRT3, SMCP, MARCHF10, BRWD1-AS2, SMG7-AS1, SLC35E4, LYZL2, PRR22, RPL10L, PABPC3, SIRPD, LINC01191, C11orf65, IQCF2, GTSF1, CATSPERZ, CCIN, CPA5, OAZ3,
MAP3K14-AS1, RBAKDN, FAM238A, FAM221B, ATP6V1E2, FNDC8, FSCN3, SPACA1, CCDC182, PRKACG, CUL1, CEP295NL, GKAP1, DNAJC5B, SLC22A14, LELP1, TEX44, SPACA7, ZC3H11D, UBQLN3, TSACC, CBY2, RSPH6A, TBL2, SOX30,
CT62, NT5C1B, ATP8B5P, ETV2, CSMD2-AS1, TEKT5, C22orf23, LCA5L, C3orf22, SUN5, ROPN1, TXNDC2, CNBD2, C10orf62, CRISP2, ADAM29, IZUMO4, ZBTB20-AS1, BOD1L2, UBQLNL, RGSL1, ARMC12, TEKTL1, LARGE-AS1, CCT6B,
SPATA31F1, PHF7, TPPP2, NUTM1, RBMXL2, SAXO1, LINC01350, IZUMO2, SPATA42, ADAD1, LYZL4, HMGB4, BANF2, SYCE3, KIF9, LINC00927, LINC02583, TTLL10, C10orf53, PRM1, ZNF473, RPGRIP1, H3-5, RNF148, CHCT1,
TEX53, SAXO5, TPD52L3, SPATA31E1, PLCZ1, CCT8L2, TSGA13, LINC00301, TMCO2, FANCD2OS, PP2D1, NUPR2, CATSPERG, ERVW-1, IGSF11-AS1, SEPTIN12, FAM217A, TSSK4, CCDC196, ACSBG2, PHACTR2-AS1, C1orf167, SUN3, GARIN1A, PRSS54

Transcription factor: ZNF628 (zinc finger protein 628)
